Organism: Mus musculus
Source: miEAA, miRWalk GO mature

microRNAs (6):
- mmu-miR-26a-5p
- mmu-miR-149-5p
- mmu-miR-467b-5p
- mmu-miR-301b-3p
- mmu-miR-136-5p
- mmu-miR-122-5p

microRNA set: GO0010744 positive regulation of macrophage derived foam cell differentiation
